Disease: Exanthema
Species: Homo sapiens
Database: DisGeNET, all sources
UMLS: C0015230
Class: Sign or Symptom

Score 0.3 or more (4):
HLA-B, MVK, C1QA, IL1RN

Score 0.1 to 0.3 (83):
- GJA1 (gap junction protein alpha 1)
- NOD2 (nucleotide binding oligomerization domain containing 2)
- APOA1 (apolipoprotein A1)
- CTLA4 (cytotoxic T-lymphocyte associated protein 4)
- HLA-DRB1 (major histocompatibility complex, class II, DR beta 1)
- PIK3R1 (phosphoinositide-3-kinase regulatory subunit 1)
- SDHB (succinate dehydrogenase complex iron sulfur subunit B)
- NLRP3 (NLR family pyrin domain containing 3)
- AK2 (adenylate kinase 2)
- ABCC6 (ATP binding cassette subfamily C member 6)
- B2M (beta-2-microglobulin)
- BTD (biotinidase)
- BTK (Bruton tyrosine kinase)
- CD28 (CD28 molecule)
- CD79A (CD79a molecule)
- CD79B (CD79b molecule)
- DNASE1L3 (deoxyribonuclease 1L3)
- EGFR (epidermal growth factor receptor)
- ERCC2 (ERCC excision repair 2, TFIIH core complex helicase subunit)
- ERCC3 (ERCC excision repair 3, TFIIH core complex helicase subunit)
- ERCC4 (ERCC excision repair 4, endonuclease catalytic subunit)
- ERCC5 (ERCC excision repair 5, endonuclease)
- FBN1 (fibrillin 1)
- FGA (fibrinogen alpha chain)
- KDSR (3-ketodihydrosphingosine reductase)
- GJB3 (gap junction protein beta 3)
- GLUL (glutamate-ammonia ligase)
- HLA-DPA1 (major histocompatibility complex, class II, DP alpha 1)
- HLA-DPB1 (major histocompatibility complex, class II, DP beta 1)
- HLCS (holocarboxylase synthetase)
- IGHM (immunoglobulin heavy constant mu)
- IGLL1 (immunoglobulin lambda like polypeptide 1)
- IL2RG (interleukin 2 receptor subunit gamma)
- IL6 (interleukin 6)
- JAK3 (Janus kinase 3)
- KIT (KIT proto-oncogene, receptor tyrosine kinase)
- KRT5 (keratin 5)
- LBR (lamin B receptor)
- LYZ (lysozyme)
- MEFV (MEFV innate immunity regulator, pyrin)
- CIITA (class II major histocompatibility complex transactivator)
- MIF (macrophage migration inhibitory factor)
- PDGFRA (platelet derived growth factor receptor alpha)
- ENPP1 (ectonucleotide pyrophosphatase/phosphodiesterase 1)
- PRTN3 (proteinase 3)
- PSMB4 (proteasome 20S subunit beta 4)
- PSMB8 (proteasome 20S subunit beta 8)
- PSMB9 (proteasome 20S subunit beta 9)
- RAG1 (recombination activating 1)
- RAG2 (recombination activating 2)
- RFX5 (regulatory factor X5)
- RFXAP (regulatory factor X associated protein)
- SDHA (succinate dehydrogenase complex flavoprotein subunit A)
- SDHC (succinate dehydrogenase complex subunit C)
- STAT3 (signal transducer and activator of transcription 3)
- TCF3 (transcription factor 3)
- TEK (TEK receptor tyrosine kinase)
- TNFRSF1A (TNF receptor superfamily member 1A)
- TNFRSF1B (TNF receptor superfamily member 1B)
- TRPS1 (transcriptional repressor GATA binding 1)
- ZAP70 (zeta chain of T cell receptor associated protein kinase 70)
- IKBKG (inhibitor of nuclear factor kappa B kinase regulatory subunit gamma)
- RFXANK (regulatory factor X associated ankyrin containing protein)
- TRAF3IP2 (TRAF3 interacting protein 2)
- SPINK5 (serine peptidase inhibitor Kazal type 5)
- IL17RA (interleukin 17 receptor A)
- PTPN22 (protein tyrosine phosphatase non-receptor type 22)
- BLNK (B cell linker)
- POMP (proteasome maturation protein)
- NAXD (NAD(P)HX dehydratase)
- LMBRD1 (LMBR1 domain containing 1)
- LRRC8A (leucine rich repeat containing 8 VRAC subunit A)
- SMARCAD1 (SNF2 related chromatin remodeling ATPase with DExD box 1)
- NLRC4 (NLR family CARD domain containing 4)
- DCLRE1C (DNA cross-link repair 1C)
- CLEC7A (C-type lectin domain containing 7A)
- COX4I2 (cytochrome c oxidase subunit 4I2)
- IL17RC (interleukin 17 receptor C)
- NLRP12 (NLR family pyrin domain containing 12)
- IL17F (interleukin 17F)
- GJB4 (gap junction protein beta 4)
- LACC1 (laccase domain multifunctional purine nucleosidase 1)
- SLC6A19 (solute carrier family 6 member 19)

Score below 0.1, mostly text-mined (164):
TP53, GPT, HLA-A, RUNX2, PTH1R, EGF, NAT2, BRAF, CCR4, IFNG, PIK3CA, PTHLH, AREG, TNFRSF8, CSF3, GH1, IL5, KRAS, PAEP, PTH, TNFSF11, TNFRSF11A, ADNP, HPGDS, CD274,
FAM20A, CARD14, A1BG, ACTB, AKT1, ALPP, AMBN, AR, RHOH, BCL6, BST2, SERPING1, CASP3, CD1A, CD34, CD44, CD68, CDKN2B, CFTR, CKB, CPA1, CRYZ, MAPK14, CSTA, CTSK,
CYBB, CYP2C9, CYP2E1, CYP27B1, NQO1, DLX4, DMP1, DSG1, EEC1, EIF4EBP1, ENO1, EREG, ESAT, GATA1, GNRH1, HMGB1, HSPA8, IAPP, IDH1, IDH2, IFNA1, IFNA13, CCN1, IL1B, IL2,
IL4, CXCL8, IL9, IL10, IL17A, CXCL10, LDHB, LGALS3, LGALS9, LHCGR, ADAM11, MECP2, KMT2A, MMP2, MMP9, MPO, MTRR, GNE, NPHS1, OPA1, TNFRSF11B, PDCD1, CFP, ABCB1, PHB1,
PIK3CB, PIK3CD, PIK3CG, PTEN, PTGS2, PLAAT4, SERPINB4, CCL11, CCL17, CCL22, SDHD, SLC1A3, SLC22A1, SMARCB1, SMN1, SMN2, SOD1, TRIM21, SST, STAT1, SYP, TGFA, TGFB1, TNF, TPI1,
XRCC1, ABCB11, IL36R, NAE1, DIRAS3, RECQL4, ADAMTS1, SAE1, MRPL28, GNLY, CCL27, PGRMC1, SUB1, SDS, SATB2, SMUG1, NXT1, IL22, SIRT6, ARID4B, UBASH3A, ASPN, ODAM, ENOSF1, IL21,
IFIH1, SPRTN, HAVCR2, TSLP, IL33, MUC16, TIRAP, RBM45, UNC13D, MIR126, MIR146A, MIR31, RNU12, H3P9
